GO term: nucleocytoplasmic carrier activity
Species: Candida parapsilosis CDC317
Database: Gene Ontology annotations
Description: Binding to and carrying a cargo between the nucleus and the cytoplasm by moving along with the cargo. The cargo can be either a RNA or a protein.
Identifier: GO:0140142
Synonyms: nucleocytoplasmic importin/exportin activity
Parent terms: is a molecular carrier activity
Child terms with annotated genes: nuclear export signal receptor activity (1); nuclear import signal receptor activity (1)
Aspect: molecular function
Evidence codes: IEA electronic annotation

Genes annotated directly (2):
- CPAR2_302670 (karyopherin alpha): enables, IEA
- NUP49 (FG-nucleoporin): enables, IEA

Further genes annotated to more specific terms (2):
CPAR2_702120, CRM1
